# histone acetyltransferase activity

Organism: Aspergillus nidulans FGSC A4
Source: Gene Ontology annotations
Aspect: molecular function
Evidence codes: IBA biological aspect of ancestor; IEA electronic annotation; ISS sequence or structural similarity

Catalysis of the reaction: L-lysyl-[histone] + acetyl-CoA = N6-acetyl-L-lysyl-[histone] + CoA + H+.

Genes annotated directly (4):
- ANIA_01504 (acetyltransferase SAS4-like domain-containing protein): enables, IBA
- ANIA_05093 (uncharacterized protein): enables, IBA
- ANIA_05640 (protein nmy1): enables, IBA; IEA
- esa1: enables, IEA; ISS

Genes annotated directly: enables, IEA (6):
- hat1 (histone acetyltransferase catalytic subunit HAT1)
- ANIA_08807 (H3 histone acetyltransferase RTT109)
- ANIA_03071 (histone acetyltransferase nmy2)
- ANIA_03907 (histone acetyltransferase)
- ANIA_05345 (uncharacterized protein)
- gcnE (histone acetyltransferase GCN5)

Further genes annotated to more specific terms (2):
ANIA_01416, ANIA_03825

Identifier: GO:0004402
Synonyms: histone acetylase activity; histone lysine acetyltransferase activity
Parent terms: is a protein-lysine-acetyltransferase activity; is a histone modifying activity
Child terms with annotated genes: histone H3 acetyltransferase activity (3); histone H4 acetyltransferase activity (4); histone H2A acetyltransferase activity (1)
